Organism: Homo sapiens
Source: Probes & Drugs

Targets (7):
- ALDH1A1 (aldehyde dehydrogenase 1 family member A1): biochemical pActivity 4.9
- MAPK1 (mitogen-activated protein kinase 1): biochemical pActivity 4.95
- PDE3A (phosphodiesterase 3A): biochemical pActivity 7.6
- LMNA (lamin A/C): biochemical pActivity 6.95
- PDE3B (phosphodiesterase 3B): biochemical pActivity 7.0
- RORC (RAR related orphan receptor C): biochemical pActivity 4.7
- MAPT (microtubule associated protein tau): biochemical pActivity 5.0

Compound: DNMDP
